Organism: Homo sapiens
Source: GenCC gene-disease validity submissions

Genes (1):
- PIEZO1 (piezo type mechanosensitive ion channel component 1 (Er blood group)): strong (autosomal dominant, ClinGen) PMID:22529292 PMID:23695678; strong (autosomal dominant, Labcorp Genetics (formerly Invitae)) PMID:22529292 PMID:23479567; strong (autosomal dominant, Laboratory for Molecular Medicine); strong (autosomal dominant, PanelApp Australia) PMID:23695678 PMID:26333996

Disease: dehydrated hereditary stomatocytosis with or without pseudohyperkalemia and/or perinatal edema
Identifier: MONDO:0008689
